Organism: Sus scrofa
Source: Gene Ontology annotations
Aspect: molecular function
Evidence codes: IBA biological aspect of ancestor; IEA electronic annotation

Genes annotated directly (2):
- SHC1 (SHC adaptor protein 1): enables, IEA
- STAP1 (signal transducing adaptor family member 1): enables, IEA

Genes annotated directly: enables, IBA; IEA (5):
GAB2 IRS2 DOK2 SH2B2 TRADD

Genes annotated directly: enables, IBA (5):
IRS3, SH2B3, IRS4, FRS3, IRS1

GO term: transmembrane receptor protein tyrosine kinase adaptor activity
The binding activity of a molecule that brings together a transmembrane receptor protein tyrosine kinase and one or more other molecules, permitting them to function in a coordinated way.
Identifier: GO:0005068
Synonyms: transmembrane receptor protein tyrosine kinase adaptor protein activity
Parent terms: is a signaling receptor complex adaptor activity; is a receptor tyrosine kinase binding
